Relations of Homo sapiens RASA1 in curated interaction databases, through Pathway Commons

RASA1 interacts with ABI1 (IntAct) [PMID 20598684]; ABL1 (BIND/BioGRID/HPRD) [PMID 1383690, 1571536]; ACADVL (IntAct/BioGRID) [PMID 31980649]; ACAP2 (IntAct/BioGRID) [PMID 31980649]; ACTB (IntAct/BioGRID) [PMID 31980649]; ACTG1 (IntAct/BioGRID) [PMID 31980649]; AFAP1L2 (HPRD) [PMID 17412687]; AKAP12 (IntAct/BioGRID) [PMID 31980649]; ANKRD36B (BioGRID) [PMID 33961781]; ANXA6 (BIND/BioGRID/HPRD) [PMID 8798684, 10571081]; APC (IntAct/BioGRID) [PMID 24412244]; APP (BioGRID) [PMID 21832049]; AR (IntAct/BioGRID) [PMID 24728074]; ARHGAP1 (HPRD) [PMID 9034330]; ARHGAP35 (BioGRID) [PMID 8189062, 8419471, 9034330, 35271311]; ARHGAP5 (BIND/HPRD) [PMID 8344248, 8537347]; ARPC1B (IntAct/BioGRID) [PMID 31980649]; ARPC4 (IntAct/BioGRID) [PMID 31980649]; ARPC5 (IntAct/BioGRID) [PMID 31980649]; ATF7 (IntAct) [PMID 20195357]; AURKA (BIND/IntAct/BioGRID) [PMID 11976319, 24412244]; AURKB (BIND/HPRD) [PMID 11976319]; BBS10 (IntAct/BioGRID) [PMID 21900206]; BCL10 (IntAct/BioGRID) [PMID 24412244]; BCR (BIND/HPRD) [PMID 1383690].
RASA1 interacts with BIRC5 (HPRD) [PMID 11976319]; BMPR1A (IntAct/BioGRID) [PMID 24412244]; BUB1 (IntAct/BioGRID) [PMID 24412244]; CALM1 (IntAct/BioGRID) [PMID 31980649]; CALM2 (IntAct/BioGRID) [PMID 31980649]; CALM3 (IntAct/BioGRID) [PMID 31980649]; CAPNS1 (IntAct) [PMID 18761085]; CAPZA1 (IntAct/BioGRID) [PMID 31980649]; CAPZB (IntAct/BioGRID) [PMID 31980649]; CASP3 (HPRD) [PMID 10200531]; CASP7 (HPRD) [PMID 10200531]; CAV1 (IntAct/DIP) [PMID 15504032, 20808760]; CAV2 (BioGRID/HPRD) [PMID 12091389, 15504032]; CD5 (IntAct/BioGRID/HPRD) [PMID 9603468]; CDKN2A (IntAct/BioGRID) [PMID 24412244]; CORO1B (IntAct/BioGRID) [PMID 31980649]; CORO1C (IntAct/BioGRID) [PMID 31980649]; CSF1R (HPRD) [PMID 2172781]; CSK (BioGRID/HPRD) [PMID 7544435]; DBN1 (IntAct/BioGRID) [PMID 31980649]; DCC (IntAct/BioGRID) [PMID 24412244]; DDR1 (IntAct) [PMID 22057045]; DLC1 (IntAct/BioGRID) [PMID 19151751, 24412244]; DNAJA3 (BioGRID/HPRD) [PMID 11116152]; DOK1 (BIND/BioGRID/HPRD) [PMID 9008161, 9478921, 9822717, 10640270, 10688886, 10799545 and 5 more].
RASA1 interacts with DOK2 (BIND/BioGRID/HPRD) [PMID 9478921, 9697832, 10358772, 10428862, 10508618, 10822173]; DOK4 (BIND/HPRD) [PMID 12730241]; DPP7 (IntAct/BioGRID) [PMID 31980649]; DRG1 (IntAct/BioGRID) [PMID 31980649]; EEF1A1 (IntAct) [PMID 17936057]; EGFR (BIND/IntAct/BioGRID/HPRD) [PMID 1385407, 1633149, 1850098, 8647858, 16273093, 22973453]; EIF1 (IntAct/BioGRID) [PMID 21900206]; EPHA2 (IntAct/BioGRID/HPRD) [PMID 16051609, 35384245]; EPHA4 (IntAct) [PMID 31413325]; EPHB2 (BioGRID/HPRD) [PMID 9233798, 10644995]; EPHB3 (BIND/BioGRID/HPRD) [PMID 9674711]; ERBB2 (IntAct/BioGRID) [PMID 16273093, 22973453, 24412244]; ERBB3 (IntAct/BioGRID) [PMID 16273093, 22973453]; ERBB4 (IntAct/BioGRID) [PMID 16273093, 22973453]; ETV5 (IntAct) [PMID 31585087]; EZH2 (IntAct/BioGRID) [PMID 21900206]; FASN (IntAct/BioGRID) [PMID 31980649]; FES (HPRD) [PMID 7691175]; FGFR1 (BioGRID) [PMID 8321198]; FLNA (IntAct/BioGRID) [PMID 31980649]; FLT3 (IntAct) [PMID 28086240]; FYB1 (IntAct) [PMID 22074159]; FYN (HPRD) [PMID 1544885, 8798684]; G3BP1 (BioGRID/HPRD) [PMID 9632780]; GAB1 (IntAct/BioGRID) [PMID 15574420, 24728074].
RASA1 interacts with GMCL1 (IntAct/BioGRID) [PMID 32296183]; GRB2 (BioGRID/HPRD) [PMID 12441060]; HCK (BioGRID/HPRD) [PMID 7782336]; HNF4A (BIND) [PMID 14988562]; HNRNPH1 (BioGRID) [PMID 26760575]; HNRNPL (BioGRID) [PMID 28611215]; HRAS (BIND/IntAct/BioGRID/HPRD) [PMID 6092966, 7628625, 9219684, 11389730, 26721396, 34407391]; HSPA1A (BioGRID) [PMID 31980649]; HSPA1B (BioGRID) [PMID 31980649]; HSPA7 (BioGRID) [PMID 31980649]; HSPA8 (IntAct/BioGRID) [PMID 31980649]; HSPA9 (IntAct/BioGRID) [PMID 31980649]; HSPB1 (IntAct/BioGRID) [PMID 31980649]; HSPD1 (HPRD) [PMID 1347942]; HSPH1 (IntAct/BioGRID) [PMID 31980649]; HTT (BIND/IntAct/BioGRID/HPRD) [PMID 9079622, 32814053]; IGF1R (IntAct/BioGRID/HPRD) [PMID 7642582]; INSR (IntAct/BioGRID/HPRD) [PMID 1331107, 9593725]; IVNS1ABP (IntAct/BioGRID) [PMID 31980649]; JUP (IntAct/BioGRID) [PMID 31980649]; KCNK1 (IntAct) [PMID 31585087]; KDR (BioGRID/HPRD) [PMID 10319320]; KHDRBS1 (BIND/IntAct/BioGRID/HPRD) [PMID 1385407, 1545818, 7537265, 8189062, 8419471, 9743338 and 2 more]; KIT (IntAct/BioGRID/HPRD) [PMID 11071635, 24728074]; KRAS (BioGRID) [PMID 34407391].
RASA1 interacts with LCK (BioGRID/HPRD) [PMID 1850098, 11389730]; LTK (HPRD) [PMID 8084603]; LYN (HPRD) [PMID 1544885, 8395016]; MAGEE1 (IntAct/BioGRID) [PMID 31980649]; MAGI1 (HPRD) [PMID 9169421]; MAP4K4 (BioGRID/HPRD) [PMID 10669731]; MET (IntAct/BioGRID) [PMID 24728074]; MGST1 (IntAct/BioGRID) [PMID 31980649]; MLH3 (IntAct/BioGRID) [PMID 24412244]; MRPL10 (IntAct/BioGRID) [PMID 31980649]; MRPL11 (IntAct/BioGRID) [PMID 31980649]; MRPL15 (IntAct/BioGRID) [PMID 31980649]; MRPL18 (IntAct/BioGRID) [PMID 31980649]; MRPL2 (IntAct/BioGRID) [PMID 31980649]; MRPL24 (IntAct/BioGRID) [PMID 31980649]; MRPL42 (IntAct/BioGRID) [PMID 31980649]; MRPL44 (IntAct/BioGRID) [PMID 31980649]; MRPL53 (IntAct/BioGRID) [PMID 31980649]; MTMR14 (IntAct/BioGRID) [PMID 31980649]; MYO1C (IntAct/BioGRID) [PMID 31980649]; MYO1D (IntAct/BioGRID) [PMID 31980649]; NCK1 (IntAct/BioGRID/HPRD) [PMID 9233798, 10508618, 21664272]; NRAS (IntAct/BioGRID) [PMID 24412244, 34407391]; NTRK1 (BioGRID/HPRD) [PMID 8384556, 25921289]; OLIG1 (IntAct/BioGRID) [PMID 25814554].
RASA1 interacts with PAG1 (HPRD) [PMID 10790433]; PDE6D (HPRD) [PMID 11786539]; PDGFRA (BioGRID) [PMID 7682895]; PDGFRB (BIND/IntAct/DIP/BioGRID/HPRD) [PMID 1314164, 1375321, 1385407, 2157284, 7486683, 8382774 and 3 more]; PGD (IntAct/BioGRID) [PMID 31980649]; PIK3R1 (HPRD) [PMID 1336372, 12112020]; PLCG1 (IntAct/BioGRID/HPRD) [PMID 8084603, 8977179, 9020117, 9743338]; PLPBP (IntAct/BioGRID) [PMID 31980649]; PMS2 (IntAct/BioGRID) [PMID 24412244]; PPP6C (IntAct/BioGRID) [PMID 31980649]; PRPS1 (IntAct/BioGRID) [PMID 31980649]; PRPS2 (IntAct/BioGRID) [PMID 31980649]; PRPSAP1 (IntAct/BioGRID) [PMID 31980649]; PRPSAP2 (IntAct/BioGRID) [PMID 31980649]; PTK2B (BioGRID/HPRD) [PMID 8798684, 10708762, 10713673]; PTPRC (HPRD) [PMID 8570203]; PTPRJ (IntAct/BioGRID) [PMID 24412244]; PXN (BioGRID/HPRD) [PMID 10092539]; RAB12 (BioGRID) [PMID 35831314]; RAB5A (HPRD) [PMID 11536198]; RACK1 (BIND/BioGRID/HPRD) [PMID 11350068]; RAF1 (HPRD) [PMID 8084603]; RAP1A (HPRD) [PMID 2164710]; RB1 (IntAct/BioGRID) [PMID 24412244]; RHOC (BioGRID) [PMID 35831314].
RASA1 interacts with RIOK1 (BioGRID) [PMID 21081503]; RNF43 (BioGRID) [PMID 35676246]; RNPEP (BioGRID) [PMID 35831314]; S100A4 (IntAct/BioGRID) [PMID 31980649]; SDC2 (IntAct) [PMID 22471946]; SERPINA4 (IntAct/BioGRID) [PMID 21900206]; SHC1 (HPRD) [PMID 8155326]; SLC25A5 (IntAct/BioGRID) [PMID 31980649]; SLC9A2 (BioGRID/HPRD) [PMID 10187839]; SMAD2 (IntAct/BioGRID) [PMID 24412244]; SNRPE (IntAct/BioGRID) [PMID 31980649]; SNRPF (IntAct/BioGRID) [PMID 31980649]; SOCS1 (BioGRID) [PMID 18556463, 29991678]; SOCS3 (IntAct/BioGRID/HPRD) [PMID 11331873]; SPRY1 (BioGRID) [PMID 34407391]; SPSB1 (BioGRID/HPRD) [PMID 15713673]; SRC (BioGRID/HPRD) [PMID 1717825, 11389730]; STAU1 (HPRD) [PMID 15121898]; STK11 (IntAct/BioGRID) [PMID 24412244]; SYK (HPRD) [PMID 9218456]; SYN1 (HPRD) [PMID 10899172]; TERF2IP (IntAct/DIP) [PMID 25531777]; TMOD3 (IntAct/BioGRID) [PMID 31980649]; TRIM67 (BioGRID) [PMID 36215168]; TRMT2A (IntAct/BioGRID) [PMID 21900206].
RASA1 interacts with TSC1 (IntAct) [PMID 17355907]; TUBB (BioGRID) [PMID 1374686]; TWF1 (IntAct/BioGRID) [PMID 31980649]; WWP1 (HPRD) [PMID 9169421]; WWP2 (HPRD) [PMID 9169421]; XRCC6 (IntAct/BioGRID) [PMID 21900206]; YES1 (BioGRID/HPRD) [PMID 1544885, 35831314]; ZAP70 (BioGRID/HPRD) [PMID 7760813]; ZNF579 (IntAct/BioGRID) [PMID 21900206].
RASA1 is in a complex with AURKA (CORUM) [PMID 11976319]; AURKB (CORUM) [PMID 11976319]; BIRC5 (CORUM) [PMID 11976319]; FYN (CORUM) [PMID 1544885]; KHDRBS1 (CORUM) [PMID 11604231]; LYN (CORUM) [PMID 1544885]; YES1 (CORUM) [PMID 1544885].